# negative regulation of Wnt signaling pathway involved in heart development

Organism: Macaca mulatta
Source: Gene Ontology annotations
Aspect: biological process
Evidence codes: IEA electronic annotation

Any process that decreases the rate, frequency, or extent of the series of molecular signals initiated by binding of Wnt protein to a frizzled family receptor on the surface of the target cell, resulting a change in cell state that contributes to the progression of the heart over time.

Genes annotated directly (1):
- ALPK2 (alpha kinase 2): involved in, IEA

Identifier: GO:0003308
Synonyms: negative regulation of Wnt receptor signaling pathway involved in heart development; negative regulation of Wnt receptor signalling pathway involved in heart development; negative regulation of Wnt-activated signaling pathway involved in heart development
Parent terms: is a negative regulation of Wnt signaling pathway; is a negative regulation of developmental process; is a negative regulation of multicellular organismal process
Regulates: negatively regulates Wnt signaling pathway involved in heart development
